Organism: Mus musculus
Source: miEAA, GO Annotations indirect mature

microRNAs (37):
- mmu-miR-3092-3p
- mmu-let-7b-5p
- mmu-miR-692
- mmu-miR-1896
- mmu-miR-298-5p
- mmu-miR-3470b
- mmu-miR-10b-5p
- mmu-miR-709
- mmu-miR-3062-5p
- mmu-miR-5125
- mmu-miR-3471
- mmu-miR-24-3p
- mmu-miR-10a-5p
- mmu-miR-130b-3p
- mmu-miR-3085-3p
- mmu-miR-3087-3p
- mmu-miR-706
- mmu-miR-324-3p
- mmu-miR-128-3p
- mmu-miR-3106-5p
- mmu-miR-129-1-3p
- mmu-miR-3082-5p
- mmu-miR-125a-3p
- mmu-miR-129-2-3p
- mmu-miR-1192
- mmu-miR-301a-3p
- mmu-miR-5135
- mmu-miR-335-3p
- mmu-miR-1195
- mmu-miR-370-3p
- mmu-miR-495-3p
- mmu-miR-130a-3p
- mmu-miR-339-5p
- mmu-miR-669f-3p
- mmu-miR-5113
- mmu-miR-3089-5p
- mmu-miR-3064-5p

microRNA set: CD8-positive, alpha-beta T cell differentiation (GO:0043374)
